GO term: cardioblast migration to the midline involved in heart field formation
Species: Homo sapiens
Database: Gene Ontology annotations
Description: The orderly movement of a cardioblast toward the midline to form the heart field. A cardioblast is a cardiac precursor cell. It is a cell that has been committed to a cardiac fate, but will undergo more cell division rather than terminally differentiating.
Identifier: GO:0060975
Synonyms: cardiac progenitor cell midline migration; cardioblast midline convergence
Parent terms: is a cardioblast migration; is a cell migration to the midline involved in heart development; part of convergent extension involved in organogenesis
Aspect: biological process
Evidence codes: IEA electronic annotation; ISS sequence or structural similarity

Genes annotated directly (1):
- MESP1 (mesoderm posterior bHLH transcription factor 1): involved in, ISS; IEA
